Organism: Homo sapiens
Source: GenCC gene-disease validity submissions

Genes (1):
- PMM2 (phosphomannomutase 2): moderate (autosomal recessive, ClinGen) PMID:28373276 PMID:32841164; strong (autosomal recessive, PanelApp Australia) PMID:28108845 PMID:28373276

Disease: hyperinsulinemic hypoglycemia with polycystic kidney disease
Identifier: MONDO:1030000
